GO term: regulation of R7 cell differentiation
Species: Drosophila melanogaster
Database: Gene Ontology annotations
Description: Any process that modulates the frequency, rate or extent of R7 differentiation.
Identifier: GO:0045676
Parent terms: is a regulation of compound eye photoreceptor cell differentiation
Regulates: regulates R7 cell differentiation
Child terms with annotated genes: regulation of sevenless signaling pathway (14); negative regulation of R7 cell differentiation (7); positive regulation of R7 cell differentiation (3)
Aspect: biological process
Evidence codes: IGI genetic interaction; IMP mutant phenotype; ISS sequence or structural similarity

Genes annotated directly (7):
- tgo (tango): involved in, IMP PMID:23597484
- sinah (sina homologue): involved in, ISS
- eff (effete): involved in, IGI with sina PMID:12215542
- sv (shaven): involved in, IGI with pros PMID:21539742; IMP PMID:21539742
- pros (prospero): involved in, IGI with sv PMID:21539742; IMP PMID:21539742
- ss (spineless): involved in, IMP PMID:23597484
- sina (seven in absentia): involved in, IMP PMID:2146028

Further genes annotated to more specific terms (18):
- PDZ-GEF (PDZ domain-containing guanine nucleotide exchange factor)
- Mcm10 (Minichromosome maintenance 10)
- Rap1 (Rap1 GTPase)
- Dab (Disabled)
- ttk (tramtrack)
- mask (multiple ankyrin repeats single KH domain)
- Csk (C-terminal Src kinase)
- alph (alphabet)
- Src64B (Src oncogene at 64B)
- Nf-YB (Nuclear factor Y-box B)
- RasGAP1 (Ras GTPase activating protein 1)
- Socs36E (Suppressor of cytokine signaling at 36E)
- spg (sponge)
- cdi (center divider)
- sl (small wing)
- Usp47 (Ubiquitin specific protease 47)
- Src42A (Src oncogene at 42A)
- aop (anterior open)
